Organism: Homo sapiens
Source: Probes & Drugs

Targets (7):
- FLT4 (fms related receptor tyrosine kinase 4): inhibitor; biochemical pActivity 8.4
- KIT (KIT proto-oncogene, receptor tyrosine kinase): inhibitor; biochemical pActivity 9.0; drug target
- ILK (integrin linked kinase): biochemical pActivity 7.5
- PDGFRB (platelet derived growth factor receptor beta): biochemical pActivity 7.04
- KDR (kinase insert domain receptor): inhibitor; biochemical pActivity 7.0
- PDGFRA (platelet derived growth factor receptor alpha): biochemical pActivity 7.16
- MAP3K20 (mitogen-activated protein kinase kinase kinase 20): biochemical pActivity 6.32

Compound: TELATINIB
